GO term: phosphatidylinositol dephosphorylation
Species: Dictyostelium discoideum
Database: Gene Ontology annotations
Description: The process of removing one or more phosphate groups from a phosphatidylinositol.
Identifier: GO:0046856
Synonyms: phosphoinositide dephosphorylation
Parent terms: is a phosphatidylinositol metabolic process; is a phospholipid dephosphorylation
Aspect: biological process
Evidence codes: IBA biological aspect of ancestor; IEA electronic annotation

Genes annotated directly (1):
- DDB_G0281427 (hypothetical protein): involved in, IEA; IBA

Genes annotated directly: involved in, IEA (8):
- DDB_G0292920 (C2 tensin-type domain-containing protein)
- Dd5P2 (inositol 5-phosphatase)
- DDB_G0268652 (3',5'-bisphosphate nucleotidase)
- Dd5P1 (inositol 5-phosphatase)
- impa1 (inositol monophosphatase)
- Dd5P4 (RhoGAP domain-containing protein)
- bpnt1 (3',5'-bisphosphate nucleotidase 1)
- Dd5P3 (inositol 5-phosphatase)

Genes annotated directly: involved in, IBA (13):
- pats1 (ROCO family protein kinase)
- DDB_G0288731 (GRAM domain-containing protein)
- DDB_G0290005 (myotubularin-related protein)
- DDB_G0274537 (hypothetical protein)
- DDB_G0278311 (myotubularin-related protein)
- DDB_G0284481 (hypothetical protein)
- sac1 (hypothetical protein)
- DDB_G0293258 (myotubularin-related protein)
- DDB_G0281845 (hypothetical protein)
- DDB_G0271610 (hypothetical protein)
- DDB_G0269448 (hypothetical protein)
- DDB_G0269272 (hypothetical protein)
- DDB_G0290653 (hypothetical protein)
